Compound: PD231304
Species: Homo sapiens
Database: Probes & Drugs

Targets (6):
- LMNA (lamin A/C): biochemical pActivity 5.2
- MAPT (microtubule associated protein tau): biochemical pActivity 5.0
- LEF: biochemical pActivity 4.5
- TSHR (thyroid stimulating hormone receptor): biochemical pActivity 4.7
- HTT (huntingtin): biochemical pActivity 4.45
- AMPC: biochemical pActivity 6.0
